# PPAT

Organism: Homo sapiens
Source: miEAA, NPInter mature

microRNAs (16):
hsa-miR-425-5p, hsa-miR-501-3p, hsa-miR-466, hsa-miR-371a-3p, hsa-miR-548c-3p, hsa-miR-548o-3p, hsa-miR-586, hsa-miR-373-3p, hsa-miR-101-3p, hsa-miR-616-3p, hsa-miR-9-3p, hsa-miR-216a-3p, hsa-miR-224-3p, hsa-miR-3163, hsa-miR-548n, hsa-miR-1323
